# autophagosome membrane docking

Organism: Drosophila melanogaster
Source: Gene Ontology annotations
Aspect: biological process
Evidence codes: IBA biological aspect of ancestor

The initial attachment of an autophagosome membrane to a target membrane, mediated by proteins protruding from the membrane of the vesicle and the target membrane. Docking requires only that the two membranes come close enough for these proteins to interact and adhere.

Genes annotated directly (1):
- Atg14 (Autophagy-related 14): involved in, IBA

Identifier: GO:0016240
Synonyms: autophagic vacuole docking
Parent terms: is a organelle localization by membrane tethering; part of autophagosome maturation
